Organism: Mus musculus
Source: Alliance of Genome Resources curated wild-type expression
Aspect: anatomical structure

Genes expressed here (2):
- Lsamp (limbic system-associated membrane protein): (TS28, knock-in reporter) PMID:24633737
- Prmt8 (protein arginine N-methyltransferase 8): (TS28, RNA in situ) PMID:17512914

Structure: gracile nucleus
Identifier: EMAPA:37593
Parent terms: is a brainstem nucleus
